# annealing helicase activity

Organism: Homo sapiens
Source: Harmonizome dataset GO Molecular Function Annotations 2015
Set type: molecular function

Catalysis of the ATP-dependent rewinding of single-stranded DNA (ssDNA) to reform base pairs between strands. Often acts on ssDNA bubbles bound by replication protein A (RPA). (Gene Ontology, GO_0036310)

Genes (8):
ANXA1 BLM RAD54L RECQL RECQL4 SMARCA1 SMARCAL1 ZRANB3

Link: http://amigo.geneontology.org/amigo/term/GO:0036310
